Organism: Mus musculus
Source: Alliance of Genome Resources disease annotations
Evidence codes: IEA electronic annotation

Associated genes (18):
- Bcl2 (B cell leukemia/lymphoma 2): marker via orthology, IEA based on Bcl2 (Rno)
- Hspa5 (heat shock protein family A (Hsp70) member 5): marker via orthology, IEA based on Hspa5 (Rno)
- Mdm2 (MDM2 proto-oncogene): implicated via orthology, IEA based on Mdm2 (Rno)
- Adcyap1r1 (adenylate cyclase activating polypeptide 1 receptor 1): implicated via orthology, IEA based on adcyap1r1a (Dre)
- Pdia3 (protein disulfide isomerase associated 3): marker via orthology, IEA based on Pdia3 (Rno)
- Bdnf (brain derived neurotrophic factor): implicated via orthology, IEA based on BDNF (Hsa) | marker via orthology, IEA based on Bdnf (Rno)
- Bax (BCL2-associated X protein): marker via orthology, IEA based on Bax (Rno)
- Wfs1 (wolframin ER transmembrane glycoprotein): marker via orthology, IEA based on Wfs1 (Rno)
- Ank3 (ankyrin 3, epithelial): implicated via orthology, IEA based on ANK3 (Hsa)
- Casp12 (caspase 12): marker via orthology, IEA based on Casp12 (Rno)
- Grin2a (glutamate receptor, ionotropic, NMDA2A (epsilon 1)): marker via orthology, IEA based on Grin2a (Rno)
- Sigmar1 (sigma non-opioid intracellular receptor 1): implicated via orthology, IEA based on Sigmar1 (Rno)
- Nr3c1 (nuclear receptor subfamily 3, group C, member 1): marker via orthology, IEA based on Nr3c1 (Rno)
- Oprm1 (opioid receptor, mu 1): implicated via orthology, IEA based on OPRM1 (Hsa)
- Tph2 (tryptophan hydroxylase 2): marker via orthology, IEA based on Tph2 (Rno)
- Ntrk2 (neurotrophic tyrosine kinase, receptor, type 2): marker via orthology, IEA based on Ntrk2 (Rno)
- Casp9 (caspase 9): marker via orthology, IEA based on Casp9 (Rno)
- Il2 (interleukin 2): marker via orthology, IEA based on IL2 (Hsa)

Disease: post-traumatic stress disorder
An anxiety disorder which results from a traumatic experience that results in psychological trauma.
Identifier: DOID:2055
Synonyms: acute post traumatic stress disorder; chronic post traumatic stress disorder; delayed onset post traumatic stress disorder; post-traumatic neuroses; posttraumatic neuroses; posttraumatic stress disorder
Parent terms: is a anxiety disorder; is a acute stress disorder
